microRNA set: response to dsRNA (GO:0043331)
Species: Rattus norvegicus
Database: miEAA, GO Annotations indirect mature

microRNAs (1):
- rno-miR-21-5p
